# IKZF5 (IKAROS family zinc finger 5) (part 2 of 4)

Organism: Homo sapiens
Source: GTRD 20.06
Method: at least one ChIP-seq meta-cluster of the factor in the promoter, -1000 to +100 bp from the transcription start site

Bound genes, continued:
ENSG00000111850, ENSG00000115239, ENSG00000116957, ENSG00000120341, ENSG00000120709, ENSG00000124593, ENSG00000139323, ENSG00000144455, ENSG00000144785, ENSG00000150526, ENSG00000151327, ENSG00000152926, ENSG00000154874, ENSG00000156273, ENSG00000158169, ENSG00000158747, ENSG00000159239, ENSG00000163156, ENSG00000163602, ENSG00000164053, ENSG00000167774, ENSG00000169093, ENSG00000170919, ENSG00000171570, ENSG00000172014,
ENSG00000173366, ENSG00000174840, ENSG00000176124, ENSG00000176700, ENSG00000176912, ENSG00000176933, ENSG00000177337, ENSG00000178636, ENSG00000178882, ENSG00000179362, ENSG00000180385, ENSG00000181135, ENSG00000181222, ENSG00000182057, ENSG00000182621, ENSG00000184220, ENSG00000186184, ENSG00000186301, ENSG00000186854, ENSG00000188002, ENSG00000188185, ENSG00000196096, ENSG00000196295, ENSG00000196605, ENSG00000197099,
ENSG00000197536, ENSG00000197670, ENSG00000197912, ENSG00000197943, ENSG00000198211, ENSG00000198948, ENSG00000200084, ENSG00000203441, ENSG00000203497, ENSG00000203546, ENSG00000203709, ENSG00000203761, ENSG00000203804, ENSG00000204055, ENSG00000204060, ENSG00000204709, ENSG00000205534, ENSG00000205716, ENSG00000206828, ENSG00000213204, ENSG00000213228, ENSG00000213888, ENSG00000213946, ENSG00000214559, ENSG00000214646,
ENSG00000214796, ENSG00000214900, ENSG00000215154, ENSG00000215447, ENSG00000215464, ENSG00000215483, ENSG00000215790, ENSG00000215838, ENSG00000215878, ENSG00000216775, ENSG00000217801, ENSG00000218617, ENSG00000220804, ENSG00000221857, ENSG00000221990, ENSG00000223349, ENSG00000223398, ENSG00000223508, ENSG00000223635, ENSG00000223745, ENSG00000223768, ENSG00000223797, ENSG00000223799, ENSG00000224032, ENSG00000224086,
ENSG00000224157, ENSG00000224321, ENSG00000224358, ENSG00000224467, ENSG00000224505, ENSG00000224616, ENSG00000224786, ENSG00000224897, ENSG00000224916, ENSG00000224988, ENSG00000225046, ENSG00000225138, ENSG00000225173, ENSG00000225205, ENSG00000225442, ENSG00000225506, ENSG00000225511, ENSG00000225640, ENSG00000225650, ENSG00000225727, ENSG00000225806, ENSG00000225880, ENSG00000225969, ENSG00000225975, ENSG00000225979,
ENSG00000225981, ENSG00000226239, ENSG00000226242, ENSG00000226261, ENSG00000226314, ENSG00000226386, ENSG00000226580, ENSG00000226747, ENSG00000226803, ENSG00000226853, ENSG00000227014, ENSG00000227036, ENSG00000227038, ENSG00000227110, ENSG00000227236, ENSG00000227398, ENSG00000227482, ENSG00000227492, ENSG00000227540, ENSG00000227543, ENSG00000227589, ENSG00000227634, ENSG00000227671, ENSG00000227702, ENSG00000227775,
ENSG00000227790, ENSG00000227946, ENSG00000227959, ENSG00000228043, ENSG00000228144, ENSG00000228265, ENSG00000228274, ENSG00000228288, ENSG00000228293, ENSG00000228327, ENSG00000228350, ENSG00000228616, ENSG00000228624, ENSG00000228737, ENSG00000228750, ENSG00000228782, ENSG00000228816, ENSG00000228835, ENSG00000228839, ENSG00000228903, ENSG00000228933, ENSG00000229068, ENSG00000229143, ENSG00000229167, ENSG00000229582,
ENSG00000229666, ENSG00000229766, ENSG00000229862, ENSG00000229931, ENSG00000229947, ENSG00000230021, ENSG00000230084, ENSG00000230091, ENSG00000230185, ENSG00000230438, ENSG00000230530, ENSG00000230555, ENSG00000230570, ENSG00000230647, ENSG00000230695, ENSG00000230710, ENSG00000230866, ENSG00000230952, ENSG00000231154, ENSG00000231160, ENSG00000231170, ENSG00000231294, ENSG00000231703, ENSG00000231770, ENSG00000231793,
ENSG00000231856, ENSG00000232098, ENSG00000232202, ENSG00000232208, ENSG00000232406, ENSG00000232412, ENSG00000232504, ENSG00000232546, ENSG00000233038, ENSG00000233058, ENSG00000233098, ENSG00000233203, ENSG00000233396, ENSG00000233483, ENSG00000233780, ENSG00000233825, ENSG00000233975, ENSG00000234233, ENSG00000234350, ENSG00000234509, ENSG00000234535, ENSG00000234571, ENSG00000234678, ENSG00000234688, ENSG00000235010,
ENSG00000235084, ENSG00000235090, ENSG00000235214, ENSG00000235237, ENSG00000235308, ENSG00000235371, ENSG00000235944, ENSG00000236021, ENSG00000236053, ENSG00000236153, ENSG00000236200, ENSG00000236255, ENSG00000236307, ENSG00000236352, ENSG00000236514, ENSG00000236519, ENSG00000236527, ENSG00000236591, ENSG00000236617, ENSG00000236751, ENSG00000236816, ENSG00000237004, ENSG00000237027, ENSG00000237166, ENSG00000237301,
ENSG00000237601, ENSG00000237637, ENSG00000237655, ENSG00000237854, ENSG00000237945, ENSG00000237980, ENSG00000238164, ENSG00000238221, ENSG00000238279, ENSG00000238287, ENSG00000238290, ENSG00000239523, ENSG00000239828, ENSG00000239944, ENSG00000239969, ENSG00000240050, ENSG00000240216, ENSG00000241146, ENSG00000242242, ENSG00000242337, ENSG00000243024, ENSG00000243243, ENSG00000244153, ENSG00000244167, ENSG00000244255,
ENSG00000244513, ENSG00000244619, ENSG00000244627, ENSG00000244879, ENSG00000245059, ENSG00000245322, ENSG00000245468, ENSG00000245552, ENSG00000245750, ENSG00000245904, ENSG00000245910, ENSG00000245958, ENSG00000246250, ENSG00000246263, ENSG00000246560, ENSG00000246889, ENSG00000247199, ENSG00000247324, ENSG00000247844, ENSG00000248050, ENSG00000248092, ENSG00000248101, ENSG00000248121, ENSG00000248161, ENSG00000248235,
ENSG00000248275, ENSG00000248334, ENSG00000248461, ENSG00000248503, ENSG00000248740, ENSG00000248925, ENSG00000248993, ENSG00000249085, ENSG00000249216, ENSG00000249378, ENSG00000249494, ENSG00000249540, ENSG00000249572, ENSG00000249673, ENSG00000249679, ENSG00000249740, ENSG00000249746, ENSG00000249819, ENSG00000249846, ENSG00000250222, ENSG00000250264, ENSG00000250299, ENSG00000250362, ENSG00000250387, ENSG00000250622,
ENSG00000250634, ENSG00000251161, ENSG00000251357, ENSG00000251445, ENSG00000251450, ENSG00000251583, ENSG00000251680, ENSG00000252192, ENSG00000253196, ENSG00000253234, ENSG00000253320, ENSG00000253330, ENSG00000253395, ENSG00000253428, ENSG00000253477, ENSG00000253552, ENSG00000253582, ENSG00000253603, ENSG00000253695, ENSG00000253720, ENSG00000253819, ENSG00000253852, ENSG00000253882, ENSG00000253893, ENSG00000254054,
ENSG00000254363, ENSG00000254610, ENSG00000254678, ENSG00000254692, ENSG00000254699, ENSG00000254732, ENSG00000255104, ENSG00000255136, ENSG00000255182, ENSG00000255198, ENSG00000255254, ENSG00000255267, ENSG00000255292, ENSG00000255439, ENSG00000255507, ENSG00000255508, ENSG00000255513, ENSG00000255568, ENSG00000255585, ENSG00000255835, ENSG00000255921, ENSG00000255992, ENSG00000256030, ENSG00000256100, ENSG00000256164,
ENSG00000256206, ENSG00000256407, ENSG00000256591, ENSG00000256594, ENSG00000256632, ENSG00000256825, ENSG00000256861, ENSG00000256950, ENSG00000256966, ENSG00000257052, ENSG00000257135, ENSG00000257155, ENSG00000257303, ENSG00000257341, ENSG00000257355, ENSG00000257489, ENSG00000257512, ENSG00000257800, ENSG00000257808, ENSG00000257878, ENSG00000257921, ENSG00000258017, ENSG00000258186, ENSG00000258285, ENSG00000258311,
ENSG00000258325, ENSG00000258446, ENSG00000258457, ENSG00000258539, ENSG00000258620, ENSG00000258633, ENSG00000258653, ENSG00000258655, ENSG00000258674, ENSG00000258704, ENSG00000258881, ENSG00000258924, ENSG00000258941, ENSG00000258957, ENSG00000258982, ENSG00000259060, ENSG00000259080, ENSG00000259088, ENSG00000259132, ENSG00000259235, ENSG00000259275, ENSG00000259347, ENSG00000259409, ENSG00000259424, ENSG00000259467,
ENSG00000259522, ENSG00000259579, ENSG00000259641, ENSG00000259687, ENSG00000259699, ENSG00000259738, ENSG00000259867, ENSG00000259900, ENSG00000259943, ENSG00000259984, ENSG00000260000, ENSG00000260007, ENSG00000260057, ENSG00000260148, ENSG00000260156, ENSG00000260170, ENSG00000260213, ENSG00000260219, ENSG00000260233, ENSG00000260274, ENSG00000260281, ENSG00000260282, ENSG00000260285, ENSG00000260338, ENSG00000260342,
ENSG00000260352, ENSG00000260404, ENSG00000260430, ENSG00000260475, ENSG00000260493, ENSG00000260498, ENSG00000260526, ENSG00000260608, ENSG00000260669, ENSG00000260714, ENSG00000260735, ENSG00000260774, ENSG00000260778, ENSG00000260927, ENSG00000260992, ENSG00000261002, ENSG00000261029, ENSG00000261054, ENSG00000261067, ENSG00000261071, ENSG00000261147, ENSG00000261235, ENSG00000261348, ENSG00000261349, ENSG00000261423,
ENSG00000261427, ENSG00000261439, ENSG00000261459, ENSG00000261485, ENSG00000261514, ENSG00000261553, ENSG00000261574, ENSG00000261575, ENSG00000261886, ENSG00000262099, ENSG00000262294, ENSG00000262587, ENSG00000262633, ENSG00000262660, ENSG00000262772, ENSG00000262801, ENSG00000262879, ENSG00000263020, ENSG00000263063, ENSG00000263212, ENSG00000263293, ENSG00000263307, ENSG00000263809, ENSG00000263884, ENSG00000263934,
ENSG00000264300, ENSG00000264404, ENSG00000264488, ENSG00000264527, ENSG00000264538, ENSG00000264545, ENSG00000264630, ENSG00000264772, ENSG00000264813, ENSG00000264914, ENSG00000265008, ENSG00000265028, ENSG00000265257, ENSG00000265342, ENSG00000265451, ENSG00000265758, ENSG00000265888, ENSG00000266036, ENSG00000266501, ENSG00000266575, ENSG00000266929, ENSG00000266950, ENSG00000267001, ENSG00000267002, ENSG00000267036,
ENSG00000267110, ENSG00000267140, ENSG00000267174, ENSG00000267228, ENSG00000267239, ENSG00000267261, ENSG00000267278, ENSG00000267334, ENSG00000267385, ENSG00000267395, ENSG00000267422, ENSG00000267552, ENSG00000267676, ENSG00000267699, ENSG00000267740, ENSG00000267750, ENSG00000267986, ENSG00000268107, ENSG00000268400, ENSG00000268643, ENSG00000268858, ENSG00000269026, ENSG00000269038, ENSG00000269107, ENSG00000269110,
ENSG00000269139, ENSG00000269145, ENSG00000269303, ENSG00000269307, ENSG00000269476, ENSG00000269749, ENSG00000269755, ENSG00000269859, ENSG00000269921, ENSG00000269961, ENSG00000270136, ENSG00000270177, ENSG00000270299, ENSG00000270316, ENSG00000270332, ENSG00000270419, ENSG00000270504, ENSG00000270562, ENSG00000270604, ENSG00000270775, ENSG00000270876, ENSG00000271022, ENSG00000271040, ENSG00000271049, ENSG00000271099,
ENSG00000271119, ENSG00000271200, ENSG00000271284, ENSG00000271443, ENSG00000271538, ENSG00000271576, ENSG00000271616, ENSG00000271741, ENSG00000271849, ENSG00000271853, ENSG00000271855, ENSG00000271991, ENSG00000272081, ENSG00000272086, ENSG00000272104, ENSG00000272145, ENSG00000272146, ENSG00000272162, ENSG00000272192, ENSG00000272195, ENSG00000272259, ENSG00000272273, ENSG00000272277, ENSG00000272384, ENSG00000272438,
ENSG00000272459, ENSG00000272556, ENSG00000272562, ENSG00000272617, ENSG00000272645, ENSG00000272657, ENSG00000272663, ENSG00000272677, ENSG00000272692, ENSG00000272693, ENSG00000272721, ENSG00000272752, ENSG00000272772, ENSG00000272822, ENSG00000272853, ENSG00000272869, ENSG00000272916, ENSG00000272931, ENSG00000273015, ENSG00000273047, ENSG00000273062, ENSG00000273154, ENSG00000273155, ENSG00000273171, ENSG00000273179,
ENSG00000273184, ENSG00000273189, ENSG00000273217, ENSG00000273249, ENSG00000273269, ENSG00000273270, ENSG00000273299, ENSG00000273340, ENSG00000273345, ENSG00000273432, ENSG00000273674, ENSG00000273724, ENSG00000274086, ENSG00000274259, ENSG00000274322, ENSG00000274430, ENSG00000274760, ENSG00000274874, ENSG00000274922, ENSG00000275198, ENSG00000275294, ENSG00000275386, ENSG00000275395, ENSG00000275406, ENSG00000275646,
ENSG00000275674, ENSG00000275693, ENSG00000275944, ENSG00000276089, ENSG00000276141, ENSG00000276386, ENSG00000276470, ENSG00000276784, ENSG00000277072, ENSG00000277460, ENSG00000277524, ENSG00000277599, ENSG00000277602, ENSG00000277653, ENSG00000277830, ENSG00000277922, ENSG00000277986, ENSG00000278013, ENSG00000278050, ENSG00000278077, ENSG00000278083, ENSG00000278144, ENSG00000278200, ENSG00000278400, ENSG00000278952,
ENSG00000279048, ENSG00000279140, ENSG00000279198, ENSG00000279212, ENSG00000279227, ENSG00000279243, ENSG00000279253, ENSG00000279257, ENSG00000279259, ENSG00000279283, ENSG00000279306, ENSG00000279407, ENSG00000279446, ENSG00000279491, ENSG00000279546, ENSG00000279584, ENSG00000279601, ENSG00000279602, ENSG00000279609, ENSG00000279613, ENSG00000279663, ENSG00000279691, ENSG00000279742, ENSG00000279753, ENSG00000279799,
ENSG00000279806, ENSG00000279840, ENSG00000279859, ENSG00000279865, ENSG00000279886, ENSG00000279901, ENSG00000280022, ENSG00000280028, ENSG00000280040, ENSG00000280050, ENSG00000280057, ENSG00000280129, ENSG00000280152, ENSG00000280160, ENSG00000280178, ENSG00000280194, ENSG00000280233, ENSG00000280302, ENSG00000280303, ENSG00000280331, ENSG00000280357, ENSG00000280367, ENSG00000280417, ENSG00000280426, ENSG00000280440,
ENSG00000280571, ENSG00000280607, ENSG00000280671, ENSG00000280734, ENSG00000280890, ENSG00000280987, ENSG00000281126, ENSG00000281311, ENSG00000281501, ENSG00000281938, ENSG00000282278, ENSG00000282804, ENSG00000282827, ENSG00000282836, ENSG00000282870, ENSG00000282996, ENSG00000283010, ENSG00000283162, ENSG00000283196, ENSG00000283201, ENSG00000283208, ENSG00000283224, ENSG00000283228, ENSG00000283299, ENSG00000283352,
ENSG00000283515, ENSG00000283528, ENSG00000283549, ENSG00000283563, ENSG00000283590, ENSG00000283619, ENTPD1-AS1, ENTPD2, ENTPD3-AS1, ENTPD5, ENTPD6, ENTPD8, ENTR1, ENTREP3, EOGT, EOLA1, EOLA1-DT, EOLA2, EOLA2-DT, EP300, EP400, EP400P1, EPB41, EPB41L4B, EPC1,
EPC1-AS1, EPC2, EPCIP-AS1, EPG5, EPHA1, EPHA2, EPHB1, EPHB3, EPHB4, EPHX1, EPHX2, EPM2A, EPM2A-DT, EPM2AIP1, EPN1, EPRS1, EPS15L1, EPS8, EPS8L1, EPS8L2, EPS8L3, ERAL1, ERAP1, ERBB3, ERBIN,
ERCC1, ERCC5, ERCC6, ERCC6L2, ERCC6L2-AS1, ERF, ERFE, ERGIC1, ERGIC3, ERH, ERI1, ERI2, ERICH1, ERICH6, ERICH6-AS1, ERLEC1, ERLIN1, ERLN, ERMAP, ERMARD, ERMN, ERN1, ERP29, ERRFI1, ERV3-1,
ERVK3-1, ESAM, ESAM-AS1, ESCO1, ESCO2, ESD, ESF1, ESPN, ESR2, ESRP2, ESRRA, ESS2, ESYT1, ESYT2, ESYT3, ETAA1, ETFA, ETFDH, ETFRF1, ETHE1, ETNK1, ETNK1-DT, ETNK2, ETV2, ETV4,
ETV6, EVA1A-AS, EVA1B, EVI5, EVI5L, EWSR1, EXD1, EXD2, EXD3, EXO5, EXOC1, EXOC2, EXOC3, EXOC3L1, EXOC3L4, EXOC4, EXOC6B, EXOC7, EXOG, EXOSC3, EXOSC4, EXOSC5, EXOSC6, EXOSC7, EXOSC8,
EXOSC8P1, EXOSC9, EXT1, EXT2, EXTL2, EXTL3, EYA3, EZH1, EZH2, EZR, F10, F11, F12, F2, F2R, F3, F5, F7, F8, FA2H, FAABTP, FAAH, FAAH2, FAAP20, FAAP24,
FABP1, FABP5P3, FADD, FADS1, FAF1, FAF2, FAH, FAHD1, FAHD2A, FAM107B, FAM110A, FAM111A-DT, FAM114A1, FAM114A2, FAM117B, FAM120B, FAM120C, FAM133B, FAM13A, FAM149B1, FAM151B, FAM151B-DT, FAM157A, FAM162A, FAM167A,
FAM169A, FAM171A2, FAM184A, FAM185A, FAM186A, FAM187A, FAM193A, FAM193B, FAM20B, FAM216A, FAM217B, FAM219A, FAM21EP, FAM222A, FAM222A-AS1, FAM222B, FAM227A, FAM227B, FAM228B, FAM241B, FAM24B, FAM3A, FAM3B, FAM3C, FAM43A,
FAM47E, FAM47E-STBD1, FAM76B, FAM81A, FAM86B1, FAM86B2, FAM86B3P, FAM86C2P, FAM86DP, FAM86HP, FAM8A1, FAM91A1, FAN1, FANCA, FANCB, FANCD2, FANCE, FANCI, FANCL, FANCM, FANK1, FAR2P3, FARP1, FARSA, FASN,
FASTKD1, FASTKD2, FASTKD4, FASTKD5, FAU, FBF1, FBH1, FBL, FBLL1, FBLN1, FBXL12, FBXL14, FBXL15, FBXL17, FBXL18, FBXL19, FBXL19-AS1, FBXL20, FBXL3, FBXL4, FBXL5, FBXL9P, FBXO15, FBXO16, FBXO17,
FBXO21, FBXO22, FBXO28, FBXO3, FBXO30, FBXO31, FBXO34, FBXO34-AS1, FBXO38, FBXO4, FBXO43, FBXO44, FBXO45, FBXO46, FBXO48, FBXO6, FBXO9, FBXW2, FBXW7, FBXW8, FBXW9, FCF1, FCGR2A, FCGRT, FCHO1,
FCHO2, FCHSD1, FCHSD2, FCSK, FDFT1, FDPS, FDX1, FDXACB1, FDXR, FEM1A, FEM1B, FEM1C, FER, FER1L4, FERMT1, FERMT2, FERRY3, FGA, FGD4, FGD5-AS1, FGF11, FGFR1, FGFR1OP2, FGFR2, FGFR3P6,
FGFR4, FGG, FGL1, FH, FHIP2A, FHIT, FHL1P1, FHL2, FIBP, FILIP1L, FIP1L1, FIRRM, FIS1, FITM2, FIZ1, FKBP10, FKBP14, FKBP15, FKBP1A, FKBP1B, FKBP2, FKBP3, FKBP4, FKBP7, FKTN,
FKTN-AS1, FLAD1, FLII, FLJ30679, FLJ38576, FLNA, FLOT1, FLT3LG, FLVCR2, FLYWCH1, FMC1, FMC1-LUC7L2, FMNL2, FMNL3, FMO4, FMO5, FMR1, FMR1-AS1, FN1, FN3KRP, FNDC3B, FNDC4, FNIP1, FNIP2, FNTA,
FNTB, FOS, FOSB, FOSL1, FOSL2, FOXA1, FOXA2, FOXA3, FOXC1, FOXJ3, FOXK2, FOXM1, FOXN2, FOXN3, FOXN3-AS1, FOXO1, FOXO3, FOXO4, FOXP1, FOXQ1, FOXRED1, FPGT, FPGT-TNNI3K, FPR1, FRA10AC1,
FRG1, FRG1-DT, FRG1BP, FRG1CP, FRG1HP, FRK, FRMD3, FRMD3-AS1, FRMD4B, FRMD8, FRRS1, FRS3, FRY, FSAF1, FSCN1, FSD1, FSD1L, FSIP1, FSIP2, FST, FTCD, FTCDNL1, FTH1, FTL, FTO,
FTSJ1, FTX, FUBP1, FUBP3, FUCA1, FUNDC2, FUT5, FUT6, FUT8, FXN, FXR2, FXYD1, FYCO1, FYN, FYRD1, FZD1, FZD3, FZD4, FZD4-DT, FZD5, FZD6, FZR1, G2E3, G3BP1, G3BP2,
G6PC1, G6PC3, G6PD, GAB1, GAB2, GABARAP, GABARAPL1, GABARAPL2, GABPB1, GABRE, GAD1, GADD45A, GADD45B, GAK, GALE, GALK2, GALNS, GALNT10, GALNT11, GALNT2, GAN, GAPVD1, GAR1, GAR1-DT, GAREM1,
GARNL3, GARRE1, GARS1, GAS2, GASK1B, GATA4, GATA6-AS1, GATAD1, GATAD2A, GATAD2B, GATC, GATD1, GATD1-DT, GATM, GBA1, GBA1LP, GBA2, GBX2, GBX2-AS1, GCAT, GCC1, GCC2-AS1, GCFC2, GCH1, GCHFR,
GCLC, GCLM, GCNT2, GCNT3, GDA, GDE1, GDF15, GDF5, GDF9, GDI2, GDPD1, GDPD5, GEM, GEMIN2, GEMIN4, GEMIN5, GEMIN6, GEMIN7, GEMIN8, GET1, GET3, GFI1, GFI1B, GFM1, GFM2,
GFOD2, GFOD3P, GGA1, GGA2, GGA3, GGACT, GGCTP1, GGCX, GGH, GGNBP2, GGPS1, GGT1, GGT5, GH1, GHDC, GHITM, GHR, GHRHR, GID4, GID8, GIN1, GINM1, GINS1, GINS3, GIPC2,
GIPR, GJC2, GK5, GKAP1, GLB1L, GLCCI1, GLCE, GLDC, GLG1, GLI1, GLI4, GLIPR1L1, GLIS2, GLIS2-AS1, GLMN, GLMP, GLOD4, GLRA1, GLRX, GLRX3, GLRX5, GLS, GLS2, GLT8D1, GLUD1,
GLUD1P2, GLUD1P3, GLUL, GMEB1, GMEB2, GMFB, GMNC, GMNN, GMPS, GNA11, GNA12, GNA13, GNAI2, GNAL, GNAQ, GNAS, GNAZ, GNB1, GNB2, GNB5, GNE, GNG10, GNG4, GNL1, GNL2,
GNL3, GNPAT, GNPDA1, GNPDA2, GNPNAT1, GNPTG, GOLGA4, GOLGA5, GOLGA7, GOLGA8A, GOLGA8B, GOLM2, GOLPH3, GOLT1A, GOLT1B, GON4L, GOPC, GORASP2, GOSR1, GOSR2, GOT1, GOT1-DT, GOT2, GPANK1, GPATCH11,
GPATCH2, GPATCH2L, GPATCH3, GPATCH4, GPBP1L1, GPC1, GPC1-AS1, GPC3, GPC6, GPCPD1, GPD1, GPD1L, GPER1, GPHRA, GPHRB, GPI, GPKOW, GPN1, GPN2, GPN3, GPR107, GPR108, GPR137, GPR137C, GPR146,
GPR155, GPR158, GPR160, GPR17, GPR19, GPR3, GPR37L1, GPR39, GPR6, GPRC5B, GPRC5C, GPRC5D-AS1, GPS1, GPS2, GPSM3, GPT, GPT2, GPX1, GPX3, GPX4, GRAMD1A, GRAMD1C, GRAMD4, GRB10, GRB2,
GRB7, GREB1, GRHPR, GRIA2, GRIFIN, GRIK4, GRIN3B, GRIPAP1, GRK2, GRK3, GRK3-AS1, GRK4, GRK5, GRK6, GRM1, GRM2, GRN, GRPEL1, GRWD1, GSAP, GSDMD, GSE1, GSK3A, GSN, GSPT1,
GSR, GSS, GSTA4, GSTCD, GSTM2, GSTM3, GSTM4, GSTO1, GSX1, GTF2A2, GTF2B, GTF2E1, GTF2F2, GTF2H1, GTF2H2C, GTF2H3, GTF2H4, GTF2I, GTF2IP12, GTF2IP4, GTF2IRD1P1, GTF3A, GTF3C3, GTF3C5, GTF3C6,
GTPBP3, GTPBP8, GUCD1, GUCY1A2, GUF1, GUK1, GUSB, GUSBP1, GUSBP11, GUSBP2, GVQW3, GXYLT1, GYG1, GZF1, H1-10, H1-2, H1-4, H1-5, H1-9P, H2AC13, H2AC14, H2AC15, H2AC17, H2AC21, H2AC4,
H2AJ, H2BC10, H2BC13, H2BC14, H2BC15, H2BC17, H2BC5, H3-3A, H3-3B, H3C10, H3C12, H3C8, H3C9P, H3P41, H3P9, H4C11, H4C12, H4C16, H4C2, H4C3, H4C4, H4C5, H4C8, H6PD, HAAO,
HACD1, HACD2, HACE1, HADH, HADHA, HADHB, HAGH, HAL, HAPLN1, HAPSTR1, HASPIN, HAUS2, HAUS3, HAUS4, HAUS5, HAUS5-DT, HAUS8, HAX1, HBEGF, HBP1, HBZP1, HCCS, HCCS-DT, HCG15, HCG18,
HCG20, HCG25, HCG27, HCG9, HCST, HDAC11, HDAC2, HDAC4, HDAC4-AS1, HDAC5, HDDC2, HDDC3, HDGF, HDHD2, HDHD3, HEATR1, HEATR3, HEATR5A, HEATR5A-DT, HEATR5B, HEBP2, HECA, HECTD1, HECTD3, HEG1,
HELQ, HELZ, HEMK1, HEMK2, HERC2P2, HERC3, HERC5, HERC6, HERPUD1, HERPUD2, HERPUD2-AS1, HES1, HES6, HEXB, HEXIM1, HEXIM2, HEY2, HEY2-AS1, HFM1, HGD, HGH1, HHATL, HIBADH, HIBCH, HIC1,
HIC2, HID1, HIF1A, HIF1AN, HIGD1A, HIGD2B, HIKESHI, HILPDA, HILPDA-AS1, HINT2, HINT3, HIP1, HIPK1, HIPK1-AS1, HIRA, HIRIP3, HISLA, HIST1H3B, HIST1H3C, HIVEP1, HIVEP3, HJURP, HJV, HK2, HK2-DT,
HLA-A, HLA-DMA, HLA-E, HLA-F-AS1, HLF, HLTF, HM13, HM13-IT1, HMBOX1, HMBS, HMG20A, HMG20B, HMGA1, HMGB1, HMGB3P22, HMGCL, HMGCS1, HMGN2, HMGN3, HMGN4, HMGXB3, HMMR, HMOX1, HMOX2, HNF1A,
HNF1A-AS1, HNF4A, HNF4A-AS1, HNF4G, HNMT, HNRNPA0, HNRNPA1, HNRNPA2B1, HNRNPA3, HNRNPD, HNRNPDL, HNRNPF, HNRNPK, HNRNPL, HNRNPLL, HNRNPR, HNRNPU, HNRNPUL1, HNRNPUL2, HNRNPUL2-BSCL2, HOMER2, HOOK1, HOOK2, HOOK3, HOXA13,
HOXA4, HOXB5, HOXC6, HOXC9, HPCAL1, HPD, HPF1, HPN, HPS4, HPS5, HPX, HRAS, HRC, HRCT1, HRH3, HROB, HS1BP3, HS1BP3-IT1, HS2ST1, HS3ST2, HS3ST3B1, HS3ST5, HS6ST1, HSBP1L1, HSD11B2,
HSD17B1-AS1, HSD17B11, HSD17B12, HSD17B2, HSD17B3-AS1, HSD17B6, HSD17B7P2, HSD52, HSDL2, HSF2, HSF4, HSP90AA1, HSP90AB1, HSP90B1, HSPA13, HSPA1A, HSPA1B, HSPA1L, HSPA2, HSPA2-AS1, HSPA4, HSPA6, HSPA8, HSPB1, HSPB6,
HSPB7, HSPBAP1, HSPBP1, HSPD1, HSPE1, HSPE1-MOB4, HSPG2, HTD2, HTR5A, HTT, HTT-AS, HUS1, HUWE1, HYAL2, HYAL4, HYCC1, HYCC2, HYOU1, HYPK, IAH1, IARS1, IBA57, IBA57-DT, ICAM1, ICAM4,
ICAM4-AS1, ICAM5, ICE1, ICE2, ID2, ID2-AS1, IDH1, IDH1-AS1, IDH3A, IDH3B, IDI1, IDS, IER2, IER5, IER5L, IFFO1, IFFO2, IFI35, IFNAR1, IFNGR1, IFNWP19, IFRD1, IFRD2, IFT122, IFT140,
IFT172, IFT20, IFT25, IFT38, IFT46, IFT52, IFT56, IFT57, IFT88, IGDCC4, IGF1R, IGF2BP2, IGF2BP3, IGF2R, IGFBP1, IGFL4, IGHMBP2, IGKV6D-41, IGLV6-57, IGLV7-43, IGSF23, IGSF8, IKBKG, IKZF2, IKZF3,
IKZF4, IKZF5, IL10RB, IL11RA, IL12A, IL13RA1, IL17RB, IL17RC, IL18R1, IL1B, IL1R1, IL1RAP, IL1RN, IL34, IL4I1, IL4R, IL5, IL6R, IL7, ILF2, ILK, ILKAP, ILRUN, ILRUN-AS1, IMPA1,
IMPACT, IMPDH1, IMPDH2, INCA1, ING2, ING2-DT, ING3, ING4, ING5, INHBE, INKA1, INO80B, INO80B-WBP1, INO80C, INO80D, INO80E, INPP5B, INPP5D, INPP5E, INPPL1, INSIG2, INSR, INTS1, INTS10, INTS12,
INTS13, INTS14, INTS4, INTS5, INTS6, INTS6-AS1, INTS8, INTS9, INTU, IP6K2, IPO11, IPO4, IPO8, IPPK, IQANK1, IQCB1, IQCH, IQCK, IQCN, IQGAP1, IQGAP2, IQSEC1, IRAG1-AS1, IRAK2, IRF2,
IRF2-DT, IRF2BP2, IRF2BPL, IRF9, IRGQ, IRS1, ISCA1, ISG20L2, ISL2, ISLR2, ISOC1, ISOC2, IST1, ISY1, ISY1-RAB43, ITFG2, ITFG2-AS1, ITGA10, ITGA2, ITGA2-AS1, ITGA3, ITGA6, ITGA7, ITGA9-AS1, ITGAE
